Curated Gene Ontology annotations of one organism
Evidence codes: ISS sequence or structural similarity

mitochondrial inner membrane (cellular component, GO:0005743)
- MT-CYB (Cytochrome b): located in, ISS

Organism: Sminthopsis ooldea
